Organism: Caenorhabditis elegans
Source: Alliance of Genome Resources curated wild-type expression

Genes expressed here (50):
- ceh-21 (Homeobox protein ceh-21): (L4 larva Ce, in situ reporter) PMID:32814896
- eat-4 (Major facilitator superfamily (MFS) profile domain-containing protein;putative vesicular glutamate transporter eat-4): (Nematoda Life Stage, in situ reporter) PMID:33378642
- ceh-82 (Homeobox domain-containing protein): (L4 larva Ce, in situ reporter) PMID:32814896
- cho-1 (High-affinity choline transporter 1): (Nematoda Life Stage, in situ reporter) PMID:26705699
- ser-2 (G-protein coupled receptors family 1 profile domain-containing protein;Tyramine receptor Ser-2): (Nematoda Life Stage, in situ reporter) PMID:33378642
- ceh-30 (Homeobox protein ceh-30): (L4 larva Ce, in situ reporter) PMID:32814896
- vab-3 (Paired box protein 6 homolog): (L4 larva Ce, in situ reporter) PMID:32814896
- srab-20 (Serpentine Receptor, class AB (Class A-like)): (Nematoda Life Stage, in situ reporter) PMID:33378642
- zfh-2 (Zinc Finger and Homeobox;Zinc finger homeobox protein 4;Zinc finger protein): (L4 larva Ce, expression assay) PMID:32814896
- lgc-38 (Gamma-aminobutyric acid receptor subunit beta): (Nematoda Life Stage, in situ reporter) PMID:27740909
- flp-13 (SPSAVPLIRF-amide): (Nematoda Life Stage, in situ reporter) PMID:33378642
- odr-2 (Homolog of Odr-2 (Two);Protein quiver;Protein sleepless): (Nematoda Life Stage, in situ reporter) PMID:11139503
- unc-17 (Vesicular acetylcholine transporter unc-17): (Nematoda Life Stage, in situ reporter) PMID:26705699
- ceh-74 (Homeobox domain-containing protein): (L4 larva Ce, in situ reporter) PMID:32814896
- vem-1 (Protein vem-1): (Nematoda Life Stage, in situ reporter) PMID:15483120
- tab-1 (Homeobox domain-containing protein): (Nematoda Life Stage, in situ reporter); (Nematoda Life Stage, in situ reporter) PMID:33378642
- lad-2 (Ig-like domain-containing protein;Neuroglian): (Nematoda Life Stage, in situ reporter) PMID:33378642
- pdf-1 (Pigment dispersing factor homolog pdf-1): (Nematoda Life Stage, in situ reporter) PMID:33378642
- ceh-100 (Homeobox domain-containing protein): (L4 larva Ce, expression assay) PMID:32814896
- acr-2 (Acetylcholine receptor subunit beta-type acr-2): (Nematoda Life Stage, in situ reporter) PMID:33378642
- knl-1 (Outer kinetochore KNL1 complex subunit knl-1): (Nematoda Life Stage, expression assay) PMID:38656792
- unc-8 (Degenerin unc-8): (Nematoda Life Stage, in situ reporter) PMID:33378642
- ceh-89 (Homeodomain-only protein): (L4 larva Ce, expression assay) PMID:32814896
- zig-5 (Zwei Ig domain protein zig-5): (Nematoda Life Stage, in situ reporter) PMID:11809975
- zag-1 (Zinc finger E-box-binding homeobox protein zag-1): (Nematoda Life Stage, in situ reporter) PMID:30291162; (L4 larva Ce, in situ reporter) PMID:32814896
- ceh-38 (Homeobox protein ceh-38;One cut domain family member): (L4 larva Ce, in situ reporter) PMID:32814896
- ceh-88 (Homeobox domain-containing protein): (L4 larva Ce, in situ reporter) PMID:32814896
- npr-1 (Neuropeptide receptor npr-1): (Nematoda Life Stage, in situ reporter) PMID:12410311
- npr-4 (G-protein coupled receptors family 1 profile domain-containing protein): (Nematoda Life Stage, in situ reporter) PMID:19356718
- cam-1 (Tyrosine-protein kinase receptor cam-1): (Nematoda Life Stage, in situ reporter) PMID:10556063
- ace-4 (Carboxylic ester hydrolase): (Nematoda Life Stage, in situ reporter) PMID:26705699
- ace-3 (Carboxylic ester hydrolase): (Nematoda Life Stage, in situ reporter) PMID:26705699
- lin-41 (Protein lin-41): (Nematoda Life Stage, expression assay) PMID:35622497
- unc-42 (Homeobox protein unc-42): (Nematoda Life Stage, immunohistochemistry) PMID:10207148; (Nematoda Life Stage, in situ reporter) PMID:26705699; 3 more
- ceh-39 (Homeobox protein ceh-39): (L4 larva Ce, in situ reporter) PMID:32814896
- ceh-41 (Homeobox domain-containing protein): (L4 larva Ce, in situ reporter) PMID:32814896
- ceh-1 (Homeobox protein ceh-1): (Nematoda Life Stage, in situ reporter) PMID:33378642; (L4 larva Ce, in situ reporter) PMID:32814896
- ceh-48 (One cut domain family member): (L4 larva Ce, in situ reporter) PMID:32814896
- unc-7 (Innexin;Innexin unc-7): (Nematoda Life Stage, in situ reporter) PMID:19621339
- unc-47 (Vesicular GABA transporter): (Nematoda Life Stage, in situ reporter) PMID:27740909
- ceh-58 (Homeobox domain-containing protein): (L4 larva Ce, expression assay) PMID:32814896
- ckr-1 (G-protein coupled receptors family 1 profile domain-containing protein): (Nematoda Life Stage, in situ reporter) PMID:34766905
- lim-4 (LIM/homeobox protein lim-4): (L4 larva Ce, in situ reporter) PMID:32814896; (Nematoda Life Stage, in situ reporter) PMID:10421632; 2 more
- unc-103 (Cyclic nucleotide-binding domain-containing protein;Potassium voltage-gated channel unc-103): (Nematoda Life Stage, in situ reporter) PMID:16399684
- ceh-44 (Homeobox protein cut-like ceh-44): (L4 larva Ce, expression assay) PMID:32814896
- dop-6 (G-protein coupled receptors family 1 profile domain-containing protein): (Nematoda Life Stage, in situ reporter) PMID:33378642
- flp-22 (SPSAKWMRF-amide 3): (Nematoda Life Stage, in situ reporter) PMID:15236235
- ndc-80 (Kinetochore protein ndc-80): (Nematoda Life Stage, expression assay) PMID:38656792
- dop-3 (Dopamine receptor 3): (Nematoda Life Stage, in situ reporter) PMID:33378642
- ceh-9 (Homeobox protein ceh-9): (Nematoda Life Stage, in situ reporter) PMID:33378642; (L4 larva Ce, in situ reporter) PMID:32814896

Structure: RIVL
Ring interneuron
Identifier: WBbt:0005043
Parent terms: is a lateral ganglion left neuron; is a head neuron; is a RIV
